# alzheimer disease; alzheimer's disease

Organism: Homo sapiens
Source: Harmonizome dataset GAD Gene-Disease Associations
Set type: disease
Association: gene-disease associations curated from genetic association studies
Measurement: genetic association by data aggregation from genome-wide association and other genetic association studies

disease cluster belonging to disease group neurological (Genetic Association Database)

Genes (15):
ABCG2 APOE ARL5B BCHE BDNF CCDC134 CYP19A1 EPC2 ESR1 GAL MAPT NCAM2 NFATC4 SREBF2 TOMM40
